Structure: hypothalamus mantle layer
Species: Mus musculus
Database: Alliance of Genome Resources curated wild-type expression
Identifier: EMAPA:17537
Parent terms: part of hypothalamus
Aspect: anatomical structure

Genes expressed here (408):
- Dkk3: (TS24, RNA in situ) PMID:20436479; (TS22, RNA in situ) PMID:20436479; 1 more
- Qki (quaking, KH domain containing RNA binding): (TS23, RNA in situ) PMID:21267068
- Shcbp1: (TS20, RNA in situ) PMID:20436479; (TS22, RNA in situ) PMID:20436479; 1 more
- Igf2: (TS22, RNA in situ) PMID:20436479; (TS24, RNA in situ) PMID:20436479; 1 more
- Zfhx3: (TS23, RNA in situ) PMID:21267068
- Prox1 (prospero homeobox 1): (TS24, RNA in situ) PMID:20436479; (TS22, RNA in situ) PMID:20436479; 1 more
- Tle2: (TS23, RNA in situ) PMID:21267068
- Sorcs1: (TS23, RNA in situ) PMID:21267068
- Thsd4: (TS22, RNA in situ) PMID:20436479; (TS20, RNA in situ) PMID:20436479; 1 more
- Wnt7b: (TS24, RNA in situ) PMID:20436479; (TS22, RNA in situ) PMID:20436479; 1 more
- Wnt9a: (TS22, RNA in situ) PMID:20436479; (TS20, RNA in situ) PMID:20436479; 1 more
- Pmfbp1: (TS23, RNA in situ) PMID:21267068
- Ypel4: (TS22, RNA in situ) PMID:20436479; (TS24, RNA in situ) PMID:20436479; 1 more
- Cemip2: (TS22, RNA in situ) PMID:20436479; (TS20, RNA in situ) PMID:20436479; 1 more
- Mdga1: (TS23, RNA in situ) PMID:21267068
- Adam23 (a disintegrin and metallopeptidase domain 23): (TS23, RNA in situ) PMID:21267068
- Msx2: (TS22, RNA in situ) PMID:20436479; (TS20, RNA in situ) PMID:20436479; 1 more
- Ly6h: (TS23, RNA in situ) PMID:21267068
- Slc4a3: (TS23, RNA in situ) PMID:21267068
- Erfl: (TS23, RNA in situ) PMID:21267068
- Pdzrn4: (TS20, RNA in situ) PMID:16860307
- Cbln1: (TS20, RNA in situ) PMID:16860307
- Barhl2: (TS23, RNA in situ) PMID:21267068
- Uncx: (TS23, RNA in situ) PMID:21267068
- Alcam: (TS20, RNA in situ) PMID:16860307
- Igfbp5: (TS20, RNA in situ) PMID:20436479; (TS24, RNA in situ) PMID:20436479; 1 more
- Erbb2: (TS22, RNA in situ) PMID:20436479; (TS24, RNA in situ) PMID:20436479; 1 more
- Pou3f3: (TS23, RNA in situ) PMID:21267068
- Ckb: (TS23, RNA in situ) PMID:21267068
- Itga6: (TS23, RNA in situ) PMID:21267068
- Cacna2d2: (TS23, RNA in situ) PMID:21267068
- Plxdc2: (TS23, RNA in situ) PMID:21267068
- Snx11 (sorting nexin 11): (TS23, RNA in situ) PMID:21267068
- Ngly1: (TS23, RNA in situ) PMID:21267068
- Carmil3: (TS23, RNA in situ) PMID:21267068
- Cacna2d1: (TS23, RNA in situ) PMID:21267068
- A130014H13Rik: (TS23, RNA in situ) PMID:21267068
- Lin7a (lin-7 homolog A, crumbs cell polarity complex component): (TS23, RNA in situ) PMID:21267068
- Zfp36l3: (TS23, RNA in situ) PMID:21267068
- Arx: (TS22, RNA in situ) PMID:20436479; (TS24, RNA in situ) PMID:20436479; 2 more
- Tsc22d1: (TS20, RNA in situ) PMID:20436479; (TS22, RNA in situ) PMID:20436479; 1 more
- Clca3a2: (TS23, RNA in situ) PMID:21267068
- Zic1: (TS23, RNA in situ) PMID:21267068
- Fem1b: (TS20, RNA in situ) PMID:20436479; (TS24, RNA in situ) PMID:20436479; 1 more
- Rbfox1: (TS23, RNA in situ) PMID:21267068
- Nrg1: (TS23, RNA in situ) PMID:21267068; (TS24, RNA in situ) PMID:20436479; 2 more
- Arhgap26: (TS23, RNA in situ) PMID:21267068
- Tcf19: (TS24, RNA in situ) PMID:20436479; (TS22, RNA in situ) PMID:20436479; 1 more
- Klhdc8a: (TS23, RNA in situ) PMID:21267068
- Plppr2: (TS23, RNA in situ) PMID:21267068
- Rgmb (repulsive guidance molecule family member B): (TS23, RNA in situ) PMID:21267068
- C1ql3: (TS23, RNA in situ) PMID:21267068
- Trh: (TS23, RNA in situ) PMID:21267068
- Foxg1: (TS24, RNA in situ) PMID:20436479; (TS20, RNA in situ) PMID:20436479; 1 more
- Tmem151a: (TS20, RNA in situ) PMID:20436479; (TS24, RNA in situ) PMID:20436479; 1 more
- Adgrv1 (adhesion G protein-coupled receptor V1): (TS24, RNA in situ) PMID:20436479; (TS20, RNA in situ) PMID:20436479; 1 more
- Zfp462: (TS24, RNA in situ) PMID:20436479; (TS22, RNA in situ) PMID:20436479; 1 more
- Kcna6: (TS23, RNA in situ) PMID:21267068
- Nectin3: (TS22, RNA in situ) PMID:20436479; (TS24, RNA in situ) PMID:20436479; 1 more
- Sox11: (TS20, RNA in situ) PMID:20436479; (TS22, RNA in situ) PMID:20436479; 1 more
- 4921524J17Rik: (TS20, RNA in situ) PMID:20436479; (TS22, RNA in situ) PMID:20436479; 1 more
- Slc35f1: (TS23, RNA in situ) PMID:21267068
- Efnb3: (TS23, RNA in situ) PMID:21267068
- Chchd10: (TS23, RNA in situ) PMID:21267068
- Hepacam2: (TS23, RNA in situ) PMID:21267068
- 6430548M08Rik: (TS20, RNA in situ) PMID:20436479; (TS24, RNA in situ) PMID:20436479; 1 more
- Amigo2: (TS23, RNA in situ) PMID:21267068
- Fezf1: (TS23, RNA in situ) PMID:21267068
- Plagl1: (TS22, RNA in situ) PMID:20436479; (TS24, RNA in situ) PMID:20436479; 1 more
- Barhl1: (TS23, RNA in situ) PMID:21267068
- Atp1b1: (TS23, RNA in situ) PMID:21267068
- Nxph1: (TS23, RNA in situ) PMID:21267068
- Gba2: (TS23, RNA in situ) PMID:21267068
- Onecut1: (TS23, RNA in situ) PMID:21267068
- Egfr: (TS23, RNA in situ) PMID:21267068
- Pbx1: (TS20, RNA in situ) PMID:20436479; (TS24, RNA in situ) PMID:20436479; 1 more
- Mageb16: (TS23, RNA in situ) PMID:21267068
- Hsd11b2 (hydroxysteroid 11-beta dehydrogenase 2): (TS23, RNA in situ) PMID:21267068
- Foxd2: (TS23, RNA in situ) PMID:21267068
- Avp: (TS22, RNA in situ) PMID:20436479; (TS24, RNA in situ) PMID:20436479; 1 more
- Oprl1: (TS24, RNA in situ) PMID:20436479; (TS22, RNA in situ) PMID:20436479; 1 more
- Lmx1a: (TS23, RNA in situ) PMID:21267068
- Slc12a5: (TS23, RNA in situ) PMID:21267068
- St6galnac5: (TS23, RNA in situ) PMID:21267068
- Vax1: (TS20, RNA in situ) PMID:20436479; (TS24, RNA in situ) PMID:20436479; 1 more
- Lhx9: (TS20, RNA in situ) PMID:20436479; (TS24, RNA in situ) PMID:20436479; 1 more
- Rorb: (TS22, RNA in situ) PMID:20436479; (TS24, RNA in situ) PMID:20436479; 1 more
- Prdm12: (TS23, RNA in situ) PMID:21267068
- Pla2g5: (TS23, RNA in situ) PMID:21267068
- Sema6d: (TS24, RNA in situ) PMID:20436479; (TS22, RNA in situ) PMID:20436479; 1 more
- Dlk1: (TS22, RNA in situ) PMID:20436479; (TS20, RNA in situ) PMID:20436479; 1 more
- Dpp6: (TS23, RNA in situ) PMID:21267068
- Ltbp3: (TS22, RNA in situ) PMID:20436479; (TS20, RNA in situ) PMID:20436479; 1 more
- Col22a1: (TS22, RNA in situ) PMID:20436479; (TS24, RNA in situ) PMID:20436479; 1 more
- Ccnd1: (TS22, RNA in situ) PMID:20436479; (TS20, RNA in situ) PMID:20436479; 1 more
- Nhlh2: (TS20, RNA in situ) PMID:20436479; (TS23, RNA in situ) PMID:21267068; 2 more
- Cdh23: (TS23, RNA in situ) PMID:21267068
- Camk2a: (TS23, RNA in situ) PMID:21267068
- Tcf7l2: (TS23, RNA in situ) PMID:21267068
- Plb1: (TS23, RNA in situ) PMID:21267068
- Fam107a: (TS20, RNA in situ) PMID:20436479; (TS22, RNA in situ) PMID:20436479; 1 more
- Lef1: (TS24, RNA in situ) PMID:20436479; (TS22, RNA in situ) PMID:20436479; 1 more
- Pou2f2: (TS24, RNA in situ) PMID:20436479; (TS22, RNA in situ) PMID:20436479; 1 more
- Pink1: (TS23, RNA in situ) PMID:21267068
- Olig1: (TS23, RNA in situ) PMID:21267068
- Nap1l1: (TS24, RNA in situ) PMID:20436479; (TS20, RNA in situ) PMID:20436479; 1 more
- Unc5b: (TS23, RNA in situ) PMID:21267068
- Npvf (neuropeptide VF precursor): (TS23, RNA in situ) PMID:21267068
- Igdcc3: (TS22, RNA in situ) PMID:20436479; (TS20, RNA in situ) PMID:20436479; 1 more
- Syt13: (TS23, RNA in situ) PMID:21267068
- Sema4f: (TS20, RNA in situ) PMID:20436479; (TS22, RNA in situ) PMID:20436479; 1 more
- Rbp1: (TS23, RNA in situ) PMID:21267068
- Foxn2: (TS23, RNA in situ) PMID:21267068
- Lrrn1: (TS23, RNA in situ) PMID:21267068
- Rdh11: (TS24, RNA in situ) PMID:20436479; (TS20, RNA in situ) PMID:20436479; 1 more
- Rax (retina and anterior neural fold homeobox): (TS22, RNA in situ) PMID:20436479; (TS24, RNA in situ) PMID:20436479; 2 more
- Unc13c: (TS20, RNA in situ) PMID:16860307; (TS23, RNA in situ) PMID:21267068
- Fezf2: (TS24, RNA in situ) PMID:20436479; (TS20, RNA in situ) PMID:20436479; 1 more
- Dab1: (TS23, RNA in situ) PMID:21267068
- Rgs11: (TS23, RNA in situ) PMID:21267068
- Pou6f2: (TS23, RNA in situ) PMID:21267068
- Tlcd3b: (TS23, RNA in situ) PMID:21267068
- Arfgef3: (TS23, RNA in situ) PMID:21267068
- Rreb1: (TS23, RNA in situ) PMID:21267068
- Slit2: (TS22, RNA in situ) PMID:20436479; (TS24, RNA in situ) PMID:20436479; 1 more
- Lrrtm3: (TS23, RNA in situ) PMID:21267068
- Mir124-2hg: (TS22, RNA in situ) PMID:20436479; (TS24, RNA in situ) PMID:20436479; 1 more
- Rec8: (TS23, RNA in situ) PMID:21267068
- Lhx1os: (TS20, RNA in situ) PMID:20436479; (TS22, RNA in situ) PMID:20436479; 1 more
- Msx1: (TS20, RNA in situ) PMID:20436479; (TS22, RNA in situ) PMID:20436479; 1 more
- Nr1d1 (nuclear receptor subfamily 1, group D, member 1): (TS20, RNA in situ) PMID:20436479; (TS22, RNA in situ) PMID:20436479; 1 more
- Tmcc3: (TS20, RNA in situ) PMID:20436479; (TS24, RNA in situ) PMID:20436479; 1 more
- Wnt7a: (TS20, RNA in situ) PMID:20436479; (TS22, RNA in situ) PMID:20436479; 1 more
- Epha8: (TS24, RNA in situ) PMID:20436479; (TS20, RNA in situ) PMID:20436479; 1 more
- Epb41l1: (TS23, RNA in situ) PMID:21267068
- Nova1 (NOVA alternative splicing regulator 1): (TS20, RNA in situ) PMID:20436479; (TS24, RNA in situ) PMID:20436479; 1 more
- Pde10a: (TS23, RNA in situ) PMID:21267068
- Thrsp: (TS20, RNA in situ) PMID:20436479; (TS22, RNA in situ) PMID:20436479; 1 more
- Neurog1: (TS20, RNA in situ) PMID:20436479; (TS22, RNA in situ) PMID:20436479; 1 more
- Otx2: (TS24, RNA in situ) PMID:20436479; (TS20, RNA in situ) PMID:20436479; 1 more
- Tial1: (TS23, RNA in situ) PMID:21267068
- Pou3f2: (TS21, RNA in situ) PMID:16860307; (TS20, RNA in situ) PMID:16860307
- Id2: (TS22, RNA in situ) PMID:8989524
- Spc25: (TS22, RNA in situ) PMID:20436479; (TS20, RNA in situ) PMID:20436479; 1 more
- Lhx1: (TS24, RNA in situ) PMID:20436479; (TS20, RNA in situ) PMID:20436479; 1 more
- Sez6: (TS24, RNA in situ) PMID:20436479; (TS22, RNA in situ) PMID:20436479; 1 more
- Dcx: (TS20, RNA in situ) PMID:20436479; (TS22, RNA in situ) PMID:20436479; 1 more
- Grin1: (TS23, RNA in situ) PMID:21267068
- Gfra1: (TS24, RNA in situ) PMID:20436479; (TS22, RNA in situ) PMID:20436479; 1 more
- Bmerb1 (bMERB domain containing 1): (TS23, RNA in situ) PMID:21267068
- Insm1 (insulinoma-associated 1): (TS22, RNA in situ) PMID:20436479; (TS20, RNA in situ) PMID:20436479; 1 more
- Nkx2-1: (TS24, RNA in situ) PMID:20436479; (TS20, RNA in situ) PMID:20436479; 1 more
- Robo3: (TS20, RNA in situ) PMID:20436479; (TS22, RNA in situ) PMID:20436479; 1 more
- Kcnj14: (TS23, RNA in situ) PMID:21267068
- Cntn3: (TS23, RNA in situ) PMID:21267068
- Gpm6b: (TS20, RNA in situ) PMID:20436479; (TS22, RNA in situ) PMID:20436479; 1 more
- Neurod1: (TS23, RNA in situ) PMID:21267068
- Sirpa: (TS23, RNA in situ) PMID:21267068
- Hmx2: (TS23, RNA in situ) PMID:21267068
- Abtb3: (TS23, RNA in situ) PMID:21267068
- Nr2f2: (TS23, RNA in situ) PMID:21267068
- Igf2bp1: (TS20, RNA in situ) PMID:20436479; (TS24, RNA in situ) PMID:20436479; 1 more
- Ddx17: (TS23, RNA in situ) PMID:21267068
- Tfap2e: (TS23, RNA in situ) PMID:21267068
- Cbln1os: (TS23, RNA in situ) PMID:21267068
- Mast4: (TS23, RNA in situ) PMID:21267068
- Gnao1: (TS20, RNA in situ) PMID:20436479; (TS22, RNA in situ) PMID:20436479; 1 more
- Ppip5k2: (TS23, RNA in situ) PMID:21267068
- Syt1: (TS23, RNA in situ) PMID:21267068
- Robo1: (TS24, RNA in situ) PMID:20436479; (TS20, RNA in situ) PMID:20436479; 1 more
- Ntrk1: (TS24, RNA in situ) PMID:20436479; (TS20, RNA in situ) PMID:20436479; 1 more
- Thbs1: (TS22, RNA in situ) PMID:20436479; (TS20, RNA in situ) PMID:20436479; 1 more
- Rufy3 (RUN and FYVE domain containing 3): (TS20, RNA in situ) PMID:20436479; (TS22, RNA in situ) PMID:20436479; 1 more
- Rit2: (TS23, RNA in situ) PMID:21267068
- Ntng2: (TS23, RNA in situ) PMID:21267068; (TS24, RNA in situ) PMID:20436479; 2 more
- Isl1: (TS24, RNA in situ) PMID:20436479; (TS24, immunohistochemistry) PMID:32792525; 7 more
- Dusp4: (TS22, RNA in situ) PMID:20436479; (TS20, RNA in situ) PMID:20436479; 1 more
- Slc30a3: (TS23, RNA in situ) PMID:21267068
- Slc17a6: (TS23, RNA in situ) PMID:21267068; (TS22, RNA in situ) PMID:20436479; 2 more
- Ssbp2: (TS24, RNA in situ) PMID:20436479; (TS20, RNA in situ) PMID:20436479; 1 more
- Axin1: (TS22, RNA in situ) PMID:20436479; (TS20, RNA in situ) PMID:20436479; 1 more
- Dlx5: (TS24, RNA in situ) PMID:20436479; (TS20, RNA in situ) PMID:20436479; 1 more
- Sema6a: (TS24, RNA in situ) PMID:20436479; (TS20, RNA in situ) PMID:20436479; 1 more
- Ptpru: (TS20, RNA in situ) PMID:20436479; (TS24, RNA in situ) PMID:20436479; 1 more
- Btbd3: (TS23, RNA in situ) PMID:21267068
- Ebf3: (TS23, RNA in situ) PMID:21267068; (TS22, RNA in situ) PMID:20436479; 2 more
- Gsx2: (TS20, RNA in situ) PMID:20436479; (TS24, RNA in situ) PMID:20436479; 1 more
- Nkx2-2: (TS24, RNA in situ) PMID:20436479; (TS22, RNA in situ) PMID:20436479; 3 more
- Pomc: (TS20, RNA in situ) PMID:20436479; (TS20, immunohistochemistry) PMID:25825735; 3 more
- Emx2: (TS24, RNA in situ) PMID:20436479; (TS23, RNA in situ) PMID:21267068; 2 more
- Shb (src homology 2 domain-containing transforming protein B): (TS23, RNA in situ) PMID:21267068
- Islr2 (immunoglobulin superfamily containing leucine-rich repeat 2): (TS24, RNA in situ) PMID:20436479; (TS20, RNA in situ) PMID:20436479; 1 more
- Sox8: (TS23, RNA in situ) PMID:21267068
- Epdr1: (TS20, RNA in situ) PMID:20436479; (TS22, RNA in situ) PMID:20436479; 1 more
- Ifit2: (TS23, RNA in situ) PMID:21267068
- Scg2: (TS23, RNA in situ) PMID:21267068
- Zfta: (TS22, RNA in situ) PMID:20436479; (TS24, RNA in situ) PMID:20436479; 1 more
- Zic3: (TS22, RNA in situ) PMID:20436479; (TS24, RNA in situ) PMID:20436479; 1 more
- Lhx2: (TS24, RNA in situ) PMID:20436479; (TS20, RNA in situ) PMID:20436479; 1 more
- Gad2: (TS20, RNA in situ) PMID:20436479; (TS24, RNA in situ) PMID:20436479; 2 more
- Crtac1: (TS23, RNA in situ) PMID:21267068
- Gpr50: (TS24, RNA in situ) PMID:20436479; (TS20, RNA in situ) PMID:20436479; 2 more
- Kcng3: (TS23, RNA in situ) PMID:21267068
- Sipa1l1: (TS24, RNA in situ) PMID:20436479; (TS20, RNA in situ) PMID:20436479; 1 more
- Ncoa1: (TS22, RNA in situ) PMID:20436479; (TS24, RNA in situ) PMID:20436479; 1 more
- Foxb1: (TS23, RNA in situ) PMID:21267068; (TS22, RNA in situ) PMID:20436479; 2 more
- Spata13: (TS22, RNA in situ) PMID:20436479; (TS20, RNA in situ) PMID:20436479; 1 more
- Ncan: (TS20, RNA in situ) PMID:20436479; (TS22, RNA in situ) PMID:20436479; 1 more
- Unc5d: (TS23, RNA in situ) PMID:21267068
- Lbhd2: (TS22, RNA in situ) PMID:20436479; (TS24, RNA in situ) PMID:20436479; 1 more
- Tsr3: (TS22, RNA in situ) PMID:20436479; (TS24, RNA in situ) PMID:20436479; 1 more
- Nptx1: (TS23, RNA in situ) PMID:21267068
- Irs4 (insulin receptor substrate 4): (TS23, RNA in situ) PMID:21267068; (TS20, RNA in situ) PMID:20436479
- Dhrs7: (TS23, RNA in situ) PMID:21267068
- Cntn1: (TS23, RNA in situ) PMID:21267068
- Npas3 (neuronal PAS domain protein 3): (TS23, RNA in situ) PMID:21267068
- Arxes1: (TS23, RNA in situ) PMID:21267068
- Tspan17 (tetraspanin 17): (TS23, RNA in situ) PMID:21267068
- Kcna2: (TS24, RNA in situ) PMID:20436479; (TS22, RNA in situ) PMID:20436479; 1 more
- Ltbp1: (TS20, RNA in situ) PMID:20436479; (TS22, RNA in situ) PMID:20436479; 1 more
- Spry2: (TS24, RNA in situ) PMID:20436479; (TS20, RNA in situ) PMID:20436479; 1 more
- Wif1: (TS22, RNA in situ) PMID:20436479; (TS24, RNA in situ) PMID:20436479; 1 more
- Lhx6 (LIM homeobox protein 6): (TS24, RNA in situ) PMID:20436479; (TS20, RNA in situ) PMID:20436479; 1 more
- Epha3: (TS22, RNA in situ) PMID:20436479; (TS20, RNA in situ) PMID:20436479; 1 more
- Nova2: (TS23, RNA in situ) PMID:21267068
- Nkx6-1: (TS24, RNA in situ) PMID:20436479; (TS20, RNA in situ) PMID:20436479; 1 more
- Ifi44l (interferon-induced protein 44 like): (TS23, RNA in situ) PMID:21267068
- Pcdh11x: (TS23, RNA in situ) PMID:21267068
- Map2: (TS20, immunohistochemistry) PMID:17084678
- Adcyap1: (TS20, RNA in situ) PMID:20436479; (TS24, RNA in situ) PMID:20436479; 1 more
- Nr5a1: (TS20, RNA in situ) PMID:32792525; (TS20, immunohistochemistry) PMID:32792525; 1 more
- Prss33: (TS23, RNA in situ) PMID:21267068
- Rmst: (TS22, RNA in situ) PMID:20436479; (TS24, RNA in situ) PMID:20436479; 1 more
- Dgkb: (TS23, RNA in situ) PMID:21267068
- Wnt5b: (TS23, RNA in situ) PMID:21267068
- Cntfr: (TS20, RNA in situ) PMID:20436479; (TS24, RNA in situ) PMID:20436479; 1 more
- Brinp1: (TS23, RNA in situ) PMID:21267068
- Dmbx1: (TS24, RNA in situ) PMID:20436479; (TS20, RNA in situ) PMID:20436479; 1 more
- Fgfr1: (TS24, RNA in situ) PMID:20436479; (TS20, RNA in situ) PMID:20436479; 1 more
- Tgfbr1: (TS20, RNA in situ) PMID:20436479; (TS24, RNA in situ) PMID:20436479; 1 more
- Foxd1: (TS20, RNA in situ) PMID:20436479; (TS24, RNA in situ) PMID:20436479; 1 more
- Hmgb2: (TS20, RNA in situ) PMID:20436479; (TS22, RNA in situ) PMID:20436479; 1 more
- Vstm2a: (TS23, RNA in situ) PMID:21267068
- Otp: (TS20, RNA in situ) PMID:20436479; (TS24, RNA in situ) PMID:20436479; 1 more
- Shh: (TS23, RNA in situ) PMID:21267068
- Cd1d1 (CD1d1 antigen): (TS23, RNA in situ) PMID:21267068
- Gria1: (TS23, RNA in situ) PMID:21267068
- Xkr6: (TS23, RNA in situ) PMID:21267068
- Snap91: (TS23, RNA in situ) PMID:21267068
- S100a10: (TS23, RNA in situ) PMID:21267068
- Nxph4: (TS23, RNA in situ) PMID:21267068
- Nrip2: (TS24, RNA in situ) PMID:20436479; (TS22, RNA in situ) PMID:20436479; 1 more
- Neto2: (TS23, RNA in situ) PMID:21267068
- Ina: (TS23, RNA in situ) PMID:21267068
- Rnf152: (TS24, RNA in situ) PMID:20436479; (TS22, RNA in situ) PMID:20436479; 1 more
- Arpp21: (TS23, RNA in situ) PMID:21267068
- Adamts2: (TS22, RNA in situ) PMID:20436479; (TS20, RNA in situ) PMID:20436479; 1 more
- Dlx6os1: (TS24, RNA in situ) PMID:20436479; (TS20, RNA in situ) PMID:20436479; 1 more
- Cblb: (TS23, RNA in situ) PMID:21267068
- Gpr165: (TS23, RNA in situ) PMID:21267068
- Sox14: (TS24, RNA in situ) PMID:20436479; (TS20, RNA in situ) PMID:20436479; 1 more
- Satb2: (TS23, RNA in situ) PMID:21267068
- Igfbp2: (TS24, RNA in situ) PMID:20436479; (TS20, RNA in situ) PMID:20436479; 1 more
- Chst2: (TS23, RNA in situ) PMID:21267068
- Brap: (TS23, RNA in situ) PMID:21267068
- Galntl6: (TS23, RNA in situ) PMID:21267068
- Rspo2: (TS23, RNA in situ) PMID:21267068
- Pitx2: (TS22, RNA in situ) PMID:20436479; (TS23, RNA in situ) PMID:21267068; 2 more
- Sfrp2: (TS22, RNA in situ) PMID:20436479; (TS24, RNA in situ) PMID:20436479; 1 more
- Rora: (TS24, RNA in situ) PMID:20436479; (TS22, RNA in situ) PMID:20436479; 1 more
- Slc24a3: (TS23, RNA in situ) PMID:21267068
- Cartpt: (TS20, RNA in situ) PMID:16860307
- Tbx19: (TS22, RNA in situ) PMID:20436479; (TS20, RNA in situ) PMID:20436479; 1 more
- Rgs4: (TS23, RNA in situ) PMID:21267068; (TS20, RNA in situ) PMID:16860307; 1 more
- Mir9-2hg: (TS24, RNA in situ) PMID:20436479; (TS20, RNA in situ) PMID:20436479; 1 more
- Pxk: (TS23, RNA in situ) PMID:21267068
- Plk2: (TS23, RNA in situ) PMID:21267068
- Psd4: (TS23, RNA in situ) PMID:21267068
- Ldb2: (TS20, RNA in situ) PMID:16860307
- Srf: (TS24, RNA in situ) PMID:20436479; (TS22, RNA in situ) PMID:20436479; 1 more
- Epha7: (TS23, RNA in situ) PMID:21267068
- Ints10: (TS23, RNA in situ) PMID:21267068
- Lcor: (TS24, RNA in situ) PMID:20436479; (TS20, RNA in situ) PMID:20436479; 1 more
- Diras1 (DIRAS family, GTP-binding RAS-like 1): (TS23, RNA in situ) PMID:21267068
- Dlx2: (TS24, RNA in situ) PMID:20436479; (TS22, RNA in situ) PMID:20436479; 1 more
- Igsf1 (immunoglobulin superfamily, member 1): (TS24, RNA in situ) PMID:20436479; (TS20, RNA in situ) PMID:20436479; 1 more
- Tbx2: (TS22, RNA in situ) PMID:20436479; (TS20, RNA in situ) PMID:20436479; 1 more
- Bhlhb9: (TS20, RNA in situ) PMID:20436479; (TS24, RNA in situ) PMID:20436479; 1 more
- Myo5b: (TS23, RNA in situ) PMID:21267068
- Rtl5: (TS23, RNA in situ) PMID:21267068
- Sema5a: (TS24, RNA in situ) PMID:20436479; (TS22, RNA in situ) PMID:20436479; 1 more
- Csdc2: (TS23, RNA in situ) PMID:21267068
- Fzd3: (TS22, RNA in situ) PMID:20436479; (TS20, RNA in situ) PMID:20436479; 1 more
- Ache (acetylcholinesterase): (TS23, RNA in situ) PMID:21267068
- Slc38a1: (TS23, RNA in situ) PMID:21267068
- Acvr1: (TS24, RNA in situ) PMID:20436479; (TS20, RNA in situ) PMID:20436479; 1 more
- Capn7: (TS20, RNA in situ) PMID:20436479; (TS22, RNA in situ) PMID:20436479; 1 more
- Sorcs2: (TS23, RNA in situ) PMID:21267068
- Sim2: (TS20, RNA in situ) PMID:16860307
- Gdf10: (TS24, RNA in situ) PMID:20436479; (TS22, RNA in situ) PMID:20436479; 1 more
- Pax6: (TS23, RNA in situ) PMID:21267068
- Ctxn1: (TS23, RNA in situ) PMID:21267068
- Ntrk3: (TS22, RNA in situ) PMID:20436479; (TS24, RNA in situ) PMID:20436479; 2 more
- Ephb2: (TS20, RNA in situ) PMID:20436479; (TS22, RNA in situ) PMID:20436479; 1 more
- F2r (coagulation factor II thrombin receptor): (TS20, RNA in situ) PMID:20436479; (TS24, RNA in situ) PMID:20436479; 1 more
- Ints5: (TS24, RNA in situ) PMID:20436479; (TS22, RNA in situ) PMID:20436479; 1 more
- Parvb: (TS23, RNA in situ) PMID:21267068
- Igsf21: (TS23, RNA in situ) PMID:21267068
- Atf5: (TS23, RNA in situ) PMID:21267068
- Bmp4: (TS20, RNA in situ) PMID:20436479; (TS24, RNA in situ) PMID:20436479; 1 more
- Sox2: (TS23, RNA in situ) PMID:21267068
- Lsamp: (TS20, RNA in situ) PMID:20436479; (TS22, RNA in situ) PMID:20436479; 1 more
- Synpr: (TS23, RNA in situ) PMID:21267068
- Ranbp2: (TS23, RNA in situ) PMID:21267068
- Ppp1r9a: (TS23, RNA in situ) PMID:21267068
- Lmo3: (TS22, RNA in situ) PMID:20436479; (TS23, RNA in situ) PMID:21267068; 2 more
- Bcor: (TS20, RNA in situ) PMID:20436479; (TS24, RNA in situ) PMID:20436479; 1 more
- Nkx6-2: (TS22, RNA in situ) PMID:20436479; (TS20, RNA in situ) PMID:20436479; 1 more
- Irx5: (TS20, RNA in situ) PMID:20436479; (TS22, RNA in situ) PMID:20436479; 1 more
- Dll1: (TS23, RNA in situ) PMID:10473134
- Ctnnb1: (TS22, RNA in situ) PMID:20436479; (TS20, RNA in situ) PMID:20436479; 1 more
- Zswim6: (TS22, RNA in situ) PMID:20436479; (TS24, RNA in situ) PMID:20436479; 1 more
- Dlx1: (TS22, RNA in situ) PMID:20436479; (TS20, RNA in situ) PMID:20436479; 1 more
- Mfng: (TS24, RNA in situ) PMID:20436479; (TS20, RNA in situ) PMID:20436479; 1 more
- Lypd1: (TS23, RNA in situ) PMID:21267068
- Magel2 (MAGE family member L2): (TS22, RNA in situ) PMID:27436578; (TS22, RNA in situ) PMID:20436479; 3 more
- Clip2 (CAP-GLY domain containing linker protein 2): (TS23, RNA in situ) PMID:21267068
- Lhx5: (TS22, RNA in situ) PMID:20436479; (TS24, RNA in situ) PMID:20436479; 1 more
- Rbpms2: (TS20, RNA in situ) PMID:20436479; (TS24, RNA in situ) PMID:20436479; 1 more
- Parm1: (TS22, RNA in situ) PMID:20436479; (TS24, RNA in situ) PMID:20436479; 1 more
- Mageh1 (MAGE family member H1): (TS22, RNA in situ) PMID:20436479; (TS24, RNA in situ) PMID:20436479; 1 more
- Cited1: (TS23, RNA in situ) PMID:21267068
- Nexmif (neurite extension and migration factor): (TS20, RNA in situ) PMID:20436479; (TS24, RNA in situ) PMID:20436479; 1 more
- Mmd2: (TS23, RNA in situ) PMID:21267068
- Vat1l: (TS23, RNA in situ) PMID:21267068
- Mrgprd: (TS23, RNA in situ) PMID:21267068
- Zfp445: (TS20, RNA in situ) PMID:20436479; (TS22, RNA in situ) PMID:20436479; 1 more
- Kcnc4: (TS23, RNA in situ) PMID:21267068
- Rasgef1b: (TS23, RNA in situ) PMID:21267068
- Wnt3a: (TS24, RNA in situ) PMID:20436479; (TS20, RNA in situ) PMID:20436479; 1 more
- Nr0b1: (TS23, RNA in situ) PMID:21267068
- Zic2: (TS22, RNA in situ) PMID:20436479; (TS20, RNA in situ) PMID:20436479; 1 more
- Prune2: (TS23, RNA in situ) PMID:21267068
- Nrn1: (TS23, RNA in situ) PMID:21267068
- Paral1: (TS23, RNA in situ) PMID:21267068
- Bmper (BMP-binding endothelial regulator): (TS24, RNA in situ) PMID:20436479; (TS22, RNA in situ) PMID:20436479; 1 more
- Stxbp2: (TS23, RNA in situ) PMID:21267068
- Hes5 (hes family bHLH transcription factor 5): (TS22, RNA in situ) PMID:20436479; (TS20, RNA in situ) PMID:20436479; 1 more
- Trp53inp1: (TS22, RNA in situ) PMID:20436479; (TS20, RNA in situ) PMID:20436479; 1 more
- Stau2: (TS23, RNA in situ) PMID:21267068
- Nap1l5: (TS24, RNA in situ) PMID:20436479; (TS22, RNA in situ) PMID:20436479; 1 more
- Dlgap4: (TS23, RNA in situ) PMID:21267068
- Gprasp2: (TS23, RNA in situ) PMID:21267068
- Fabp7: (TS23, RNA in situ) PMID:21267068
- Fgf8: (TS23, RNA in situ) PMID:21267068
- Pak3: (TS20, RNA in situ) PMID:20436479; (TS24, RNA in situ) PMID:20436479; 1 more
- Dbx1: (TS24, RNA in situ) PMID:20436479; (TS20, RNA in situ) PMID:20436479; 1 more
- Per1: (TS20, RNA in situ) PMID:20436479; (TS24, RNA in situ) PMID:20436479; 1 more
- Fst: (TS22, RNA in situ) PMID:20436479; (TS20, RNA in situ) PMID:20436479; 1 more
- Nts (neurotensin): (TS23, RNA in situ) PMID:21267068
- Serpine2: (TS23, RNA in situ) PMID:21267068
- Plxna3 (plexin A3): (TS24, RNA in situ) PMID:20436479; (TS22, RNA in situ) PMID:20436479; 1 more
- Nol3: (TS24, RNA in situ) PMID:20436479; (TS20, RNA in situ) PMID:20436479; 1 more
- H2ac25: (TS22, RNA in situ) PMID:20436479; (TS20, RNA in situ) PMID:20436479; 1 more
- Gsc: (TS24, RNA in situ) PMID:20436479; (TS22, RNA in situ) PMID:20436479; 2 more
- Erbb4: (TS23, RNA in situ) PMID:21267068
- Epha5: (TS20, RNA in situ) PMID:20436479; (TS24, RNA in situ) PMID:20436479; 1 more
- Gad1: (TS24, RNA in situ) PMID:20436479; (TS22, RNA in situ) PMID:20436479; 1 more
- Ypel2: (TS20, RNA in situ) PMID:20436479; (TS24, RNA in situ) PMID:20436479; 1 more
- Sox4: (TS20, RNA in situ) PMID:20436479; (TS23, RNA in situ) PMID:21267068; 2 more
- G2e3: (TS20, RNA in situ) PMID:20436479; (TS24, RNA in situ) PMID:20436479; 1 more
- Mical3 (microtubule associated monooxygenase, calponin and LIM domain containing 3): (TS23, RNA in situ) PMID:21267068
- Rasgrf2: (TS23, RNA in situ) PMID:21267068
- Tmsb10: (TS20, RNA in situ) PMID:8925915
- Slc2a13 (solute carrier family 2 (facilitated glucose transporter), member 13): (TS23, RNA in situ) PMID:21267068
- Scn3b: (TS23, RNA in situ) PMID:21267068
- Elf4: (TS23, RNA in situ) PMID:21267068
- Npy2r: (TS23, RNA in situ) PMID:21267068
- Il1rap (interleukin 1 receptor accessory protein): (TS24, RNA in situ) PMID:20436479; (TS22, RNA in situ) PMID:20436479; 1 more
- Crym: (TS20, RNA in situ) PMID:20436479; (TS22, RNA in situ) PMID:20436479; 1 more
- Id4 (inhibitor of DNA binding 4): (TS24, RNA in situ) PMID:20436479; (TS22, RNA in situ) PMID:20436479; 1 more
- Lhx8 (LIM homeobox protein 8): (TS22, RNA in situ) PMID:20436479; (TS20, RNA in situ) PMID:20436479; 1 more
- Rftn1: (TS23, RNA in situ) PMID:21267068
- Psmd1: (TS23, RNA in situ) PMID:21267068
- Trip6: (TS24, RNA in situ) PMID:20436479; (TS20, RNA in situ) PMID:20436479; 1 more
- Gli3: (TS24, RNA in situ) PMID:20436479; (TS20, RNA in situ) PMID:20436479; 1 more
- Bsnd: (TS23, RNA in situ) PMID:21267068
- Ntn1 (netrin 1): (TS22, RNA in situ) PMID:10908620
- Cflar: (TS23, RNA in situ) PMID:21267068
- Cntn2: (TS23, RNA in situ) PMID:21267068
- Grid1: (TS23, RNA in situ) PMID:21267068
- Snhg11: (TS20, RNA in situ) PMID:20436479; (TS24, RNA in situ) PMID:20436479; 1 more
- Sdk2: (TS23, RNA in situ) PMID:21267068
- Tbca: (TS23, RNA in situ) PMID:21267068
- Tenm2: (TS22, RNA in situ) PMID:20436479; (TS20, RNA in situ) PMID:20436479; 1 more
- Efnb1: (TS20, RNA in situ) PMID:20436479; (TS24, RNA in situ) PMID:20436479; 1 more
- Six3: (TS23, RNA in situ) PMID:21267068; (TS20, immunohistochemistry) PMID:17084678; 1 more
- Prlr (prolactin receptor): (TS23, RNA in situ) PMID:21267068
- Zcchc18: (TS23, RNA in situ) PMID:21267068
- Nos1 (nitric oxide synthase 1, neuronal): (TS24, RNA in situ) PMID:20436479; (TS20, RNA in situ) PMID:20436479; 1 more
- Fgf15: (TS22, RNA in situ) PMID:20436479; (TS20, RNA in situ) PMID:20436479; 1 more
- Vim: (TS20, RNA in situ) PMID:20436479; (TS22, RNA in situ) PMID:20436479; 1 more
- Rasgrf1: (TS24, RNA in situ) PMID:20436479; (TS20, RNA in situ) PMID:20436479; 1 more
- Ccnd2 (cyclin D2): (TS20, RNA in situ) PMID:20436479; (TS24, RNA in situ) PMID:20436479; 1 more
- Sim1: (TS22, RNA in situ) PMID:20436479; (TS20, RNA in situ) PMID:16860307; 2 more
- Ca8: (TS23, RNA in situ) PMID:21267068
- Bicd1: (TS23, RNA in situ) PMID:21267068
- Nefl: (TS23, RNA in situ) PMID:21267068; (TS24, RNA in situ) PMID:20436479; 2 more
